# Thioredoxin, conserved site

Organism: Homo sapiens
Source: Harmonizome dataset InterPro Predicted Protein Domain Annotations
Set type: protein domain
Association: protein-protein domain associations by sequence similarity to domain signatures
Measurement: association by computational motif search

Genes (17):
- TXNL1 (thioredoxin like 1)
- NME8 (NME/NM23 family member 8)
- TMX4 (thioredoxin related transmembrane protein 4)
- DNAJC10 (DnaJ heat shock protein family (Hsp40) member C10)
- TXNDC5 (thioredoxin domain containing 5)
- TMX3 (thioredoxin related transmembrane protein 3)
- P4HB (prolyl 4-hydroxylase subunit beta)
- PDIA5 (protein disulfide isomerase family A member 5)
- TXN2 (thioredoxin 2)
- TMX1 (thioredoxin related transmembrane protein 1)
- PDIA4 (protein disulfide isomerase family A member 4)
- TXN (thioredoxin)
- PDIA6 (protein disulfide isomerase family A member 6)
- NME9 (NME/NM23 family member 9)
- PDIA2 (protein disulfide isomerase family A member 2)
- TXNDC12 (thioredoxin domain containing 12)
- PDIA3 (protein disulfide isomerase family A member 3)

Link: https://www.ebi.ac.uk/interpro/entry/IPR017937
